# Dstyk

Organism: Mus musculus
Source: miEAA, miRTarBase mature

microRNAs (8):
- mmu-miR-323-3p
- mmu-miR-3971
- mmu-miR-466b-3p
- mmu-miR-466c-3p
- mmu-miR-466p-3p
- mmu-miR-742-3p
- mmu-miR-743a-3p
- mmu-miR-743b-3p
